LGALS13
Homo sapiens, Harmonizome dataset Pathway Commons Protein-Protein Interactions

lectin, galactoside-binding, soluble, 13. Lysophospholipases are enzymes that act on biological membranes to regulate the multifunctional lysophospholipids. The protein encoded by this gene has lysophospholipase activity. It is composed of two identical subunits which are held together by disulfide bonds. This protein has structural similarity to several members of the beta-galactoside-binding S-type lectin family. [provided by RefSeq, Jul 2008] (NCBI Entrez Gene Database, 29124)

Link: http://www.ncbi.nlm.nih.gov/gene/29124
Set type: interacting protein
Association: protein-protein associations from low-throughput or high-throughput protein-protein interaction data
Measurement: association by data aggregation

Genes (5):
- ACTB (actin beta)
- ACTG1 (actin gamma 1)
- ANXA2 (annexin A2)
- CREB5 (cAMP responsive element binding protein 5)
- HOXA1 (homeobox A1)
